Organism: Homo sapiens
Source: Harmonizome dataset Roadmap Epigenomics Histone Modification Site Profiles
Set type: histone modification site profile
Association: gene-histone modification site profile associations by modification of histone near gene in cell or tissue
Measurement: histone DNA-binding by ChIP-seq

Genes (2120):
AADAT AAMDC AASDH ABCB8 ABCC3 ABCD1 ABHD1 ABHD12B ABHD3 ABI3 ABI3BP ABITRAM ABT1 ACACA ACAD8 ACAD9 ACADM ACE ACO2 ACOT7 ACSF2 ACSM3 ACTA2 ACTR1A ACTR3C
ACYP2 ADAMTS3 ADAMTS6 ADAMTS7 ADAP2 ADCK2 ADCY3 ADI1 ADORA1 ADPRM ADRB1 AFG1L AFG3L1P AGAP3 AGBL2 AGO3 AGTPBP1 AGTRAP AHCTF1 AHI1 AHI1-DT AHSA1 AIF1L AK7 AK8
AKAP7 AKR1B1 AKR1B10 AKR1E2 AKT1 ALDH1A2 ALDH3B2 ALG6 ALG8 ALK ALKAL2 ALKBH3 ALKBH6 ALMS1 ALOX12 ALPI ALX1 ALYREF AMDHD1 AMER1 AMN1 ANAPC11 ANAPC13 ANAPC4 ANGEL1
ANGPTL3 ANKHD1 ANKHD1-EIF4EBP3 ANKIB1 ANKRD17 ANKRD18DP ANKRD26 ANKRD29 ANKRD31 ANKRD42 ANKRD49 ANKS3 ANO10 ANTXR2 ANXA13 ANXA2 AP1G1 APBA1 APBB1 APLF APLN APOA1 APOB APOBEC1 APOBEC2
ARB2A ARFRP1 ARHGAP22 ARHGAP24 ARHGAP27 ARHGAP32 ARHGAP33 ARHGEF19 ARIH1 ARIH2 ARL1 ARL16 ARL3 ARL6IP4 ARMC3 ARMH4 ARNT ART4 ASAP1-IT1 ASB8 ASCC1 ASF1B ASMT ASPHD1 ASPN
ASTL ASTN2 ATAD3B ATE1 ATG3 ATG4D ATG9A ATM ATP11B ATP13A2 ATP1A1-AS1 ATP6V1C2 ATP6V1D ATP8B2 ATP8B3 ATXN2L ATXN7L2 AUH AURKA B3GALNT1 B4GALNT1 BACH1 BAD BAHD1 BAIAP2L2
BAZ1B BBS12 BBS4 BBS5 BCAM BCCIP BCKDHA BCKDK BCL10 BCL2L12 BCO1 BEAN1 BEND6 BHMT BICDL1 BIN2 BIN3 BIRC3 BMI1 BMP8A BMPR1B BMS1 BNIP5 BPGM BRD3OS
BRD9 BRF1 BRIX1 BST2 BTBD10 BTBD6 BTF3 BTN2A2 BUD13 C10orf67 C11orf65 C12orf60 C15orf40 C15orf62 C17orf58 C17orf75 C18ORF21 C18orf54 C19orf47 C1orf50 C1QTNF1 C1R C1RL-AS1 C22orf23 C2CD4B
C2CD4C C2orf15 C2orf42 C3orf18 C3orf38 C3orf80 C5orf22 C6orf120 C8A C8orf33 C8orf48 CAAP1 CABP1 CACNA1D CACNA2D3 CADM4 CALML5 CALY CAMK1D CAMK2N2 CAMKMT CAMTA2 CARD19 CARNS1 CASP5
CATSPERB CATSPERE CAVIN2 CBFA2T2 CBX2 CBY1 CBY3 CC2D2A CCDC112 CCDC121 CCDC124 CCDC141 CCDC15 CCDC150 CCDC157 CCDC171 CCDC174 CCDC180 CCDC190 CCDC28A CCDC39 CCDC43 CCDC62 CCDC80 CCDC85B
CCDC88A CCN3 CCNA1 CCNDBP1 CCNE1 CCNE2 CCNG1 CCNI CCT6A2P CD1D CD34 CD5 CD99P1 CDA CDC25A CDC37 CDC7 CDC73 CDCA5 CDH15 CDHR2 CDK20 CDK5RAP1 CDK5RAP2 CDKL2
CDKN2B-AS1 CDNF CEACAM18 CELF3 CELSR2 CENATAC CENPBD1P CENPE CENPF CENPH CENPP CEP131 CEP135 CEP15 CEP152 CEP350 CEP41 CEP63 CEP70 CEP76 CERCAM CERS5 CETN4P CFAP119 CFAP251
CFAP263 CFAP410 CFAP69 CFAP90 CFDP1 CFTR CGGBP1 CH25H CHAC2 CHCHD5 CHCHD6 CHCHD7 CHD3 CHD5 CHFR CHLSN CHMP4A CHP2 CHRD CHRM4 CHRNA5 CHRNB2 CHRNB4 CHST13 CHST5
CIAPIN1 CIB2 CIDECP1 CILK1 CIMIP2B CIMIP6 CIP2A CISD3 CIT CITED1 CLDN15 CLEC14A CLIC5 CLIP2 CLK2 CLN3 CLN8 CLPTM1L CLSTN2 CLSTN3 CLTA CLUHP3 CLYBL CMAHP CMSS1
CNN1 CNOT4 CNR1 CNTRL COA4 COA5 COBL COL12A1 COL13A1 COL16A1 COL24A1 COMMD4 COPA COPG1 COPG2 COPS9 COQ7 COQ9 COX15 COX7A2 COXFA4L3 CPEB1 CPNE8 CPSF4 CREB1
CREG2 CRIP3 CRIPTO CSF2 CSNK1G1 CSPP1 CSRNP2 CSRP2 CSTF1 CTH CTNNAL1 CTNS CTSF CTSK CTSO CTTNBP2 CTU1 CUTC CX3CL1 CYB5R1 CYGB CYP2D6 CYP2U1 CYP4A11 CYP4F11
CYP4F24P CYP4V2 CYRIB CYSRT1 CZIB DACT3 DAW1 DBF4B DCAF4 DCTN5 DCUN1D2 DCXR DDAH2 DDIT4L DDX27 DDX41 DDX51 DDX54 DEDD DELE1 DENND5A DEPDC1B DEPTOR DHRS12 DHRS13
DHRS4 DHRS4L1 DHRSX DHX30 DHX40 DHX57 DIO1 DKK2 DKK4 DLL3 DLX1 DLX5 DMC1 DMRTA2 DNA2 DNAAF10 DNAAF11 DNAAF3 DNAAF8 DNAH11 DNAI7 DNAJB11 DNAJB5 DNAJC18 DNAJC5B
DNAL1 DNAL4 DNM3 DNM3OS DOK1 DPCD DPH6 DPP3 DPP7 DPY30 DPYSL4 DPYSL5 DRC5 DRD1 DRG1 DROSHA DSCC1 DTD1 DTWD1 DTWD2 DTX3 DTX3L DUS2 DUSP12 DUSP14
DUSP15 DUSP19 DXO DYNC1LI1 DYNLL1 DYNLRB2 DYRK3 DZANK1 DZIP1L DZIP3 E2F2 EAF2 EBF2 ECD ECE2 ECEL1P2 ECHDC3 ECHS1 ECM1 EDC3 EEF1AKMT1 EEF1AKMT3 EEF1B2 EEF1D EFCAB7
EFNA2 EFNA5 EFNB3 EFR3B EGFEM1P EGR3 EHD3 EID2B EIF2B1 EIF2B4 EIF4A3 EIF4ENIF1 EIF5B ELAPOR1 ELAPOR2 ELF5 ELFN2 ELK1 ELK4 ELMOD1 ELOVL4 ELOVL7 ELP1 ELP3 ELP4
EMC1 EMID1 EML3 EML5 EMX2OS ENGASE ENHO ENOX1 ENPP5 ENTR1 ENTREP2 ENY2 EPB41L2 EPB41L5 EPHA5 EPHA7 EPOP ERAL1 ERCC3 ERCC8 ERO1B ESF1 ESPL1 ESR2 ETFRF1
ETNK2 EVPL EVX1 EVX2 EXD2 EXO1 EXO5 EXOC1 EXOC7 EXOSC10 EXOSC9 EXPH5 EXT2 EXTL3 F10 F2 F5 FAF1 FAHD2A FAHD2B FAM13B FAM149B1 FAM161A FAM163A FAM184B
FAM201A FAM227B FAM234A FAM241B FAM3C FAM43A FANCA FANCI FAS FAXDC2 FBF1 FBXL18 FBXL9P FBXO22 FBXO27 FBXO4 FBXO48 FBXW9 FCGRT FCHO2 FCRL6 FER1L6-AS1 FERMT3 FFAR2 FGF1
FGF14-IT1 FGF22 FGF7 FGF8 FGL2 FHIP1A FIGNL1 FIP1L1 FKBP11 FKBP1B FKBP3 FKBP5 FKBP8 FLJ30679 FLJ36777 FLJ45079 FLNC FLYWCH2 FNBP4 FOXE1 FOXH1 FOXJ1 FOXL2 FOXL2NB FOXRED1
FPGT FPGT-TNNI3K FRAS1 FREM2 FRMD3 FRMD4B FRMD6-AS1 FRMPD1 FRRS1 FUBP3 FXYD5 FZD2 G0S2 GALNS GALNT18 GAREM1 GARS1 GART GAS5 GATB GBF1 GBP2 GBP4 GBP5 GCSH
GDAP1 GDAP2 GDF5 GEMIN8 GFM1 GGT6 GGTA1P GHITM GHR GHRL GINS2 GINS3 GINS4 GJB1 GJB4 GJC3 GLB1 GLDC GLIPR1 GLIPR1L2 GLMN GLS2 GMEB2 GMPR2 GNA11
GNAI3 GNAS-AS1 GNG10 GNGT2 GNMT GNRHR2 GOLGA1 GOLGA8B GOPC GPA33 GPALPP1 GPAM GPAT3 GPATCH3 GPR132 GPR135 GPR152 GPR158 GPR161 GPR176 GPR20 GPR27 GPR3 GPR68 GPRC5A
GPS1 GRID2 GRK4 GRM8 GRPEL2 GRWD1 GSTM4 GTF2E1 GTF2F2 GTF2H3 GTF3C3 GTF3C6 GUSB GUSBP5 GYS1 H2AC11 H2AC13 H2AC14 H2AC20 H2BC13 H2BC14 H2BC21 H3C11 HABP4 HACD2
HAMP HAP1 HAS2 HAUS3 HAUS5 HAUS6 HAX1 HCG11 HCG25 HCST HDAC6 HDDC3 HDIP1 HEATR6 HECTD4 HELLS HELQ HELZ2 HEMK2 HENMT1 HEY1 HGS HHIPL1 HIGD2B HIKESHI
HILPDA HLA-L HMGCS2 HMGN4 HMMR HNF1A HOOK3 HOXC8 HOXD1 HPCAL4 HPSE HRH3 HS3ST3B1 HS6ST3 HSD17B10 HSF2BP HSPA14 HSPB2 HSPB2-C11orf52 HSPBAP1 HTR3A HTR7 HTRA3 HTRA4 HYCC1
HYKK IARS1 ICAM1 ICAM5 ICE1 ICE2 IDH3A IDNK IDUA IFI27L2 IFITM10 IFT22 IFT25 IFT27 IFT52 IFT70B IGF2BP1 IGFBP3 IGFBP7 IGHMBP2 IGSF8 IKZF3 IL12A IL17REL IL7
IMMP1L ING3 ING4 ING5 INKA1 INPP1 INPP4B INPP5J INPPL1 INSYN2A IPMK IPO11 IQCH IQUB ISG20 ISLR2 ISM2 ISY1 ISY1-RAB43 ITFG2 ITGA3 ITGB3BP ITGB7 ITIH4 IWS1
IZUMO1 JAZF1-AS1 JMJD1C JOSD2 JUP KANK1 KCND1 KCNE1 KCNH1 KCNJ16 KCNJ3 KCNK12 KCNK13 KCNK6 KCNMB4 KCNQ1 KCNQ5 KCNRG KCP KCTD11 KCTD13 KCTD19 KCTD20 KCTD8 KDELR3
KDM3B KDSR KHDRBS3 KHNYN KIAA0513 KIAA0586 KIAA0825 KIAA1614 KIF18B KIF19 KIF20B KIF22 KIFAP3 KLHDC1 KLHL22 KLHL32 KLHL35 KLK13 KLK8 KLRG2 KMT5C KNDC1 KNSTRN KPNA2 KPTN
KRABD1 KREMEN1 KRIT1 KRT23 KRT4 KRTAP10-4 KY LACC1 LAD1 LAMP3 LAMTOR5 LARS2 LAYN LENG1 LENG8 LEPROTL1 LETMD1 LGI2 LHX1 LIF LIG1 LINC00092 LINC00299 LINC00482 LINC00574
LINC00652 LINC01547 LINC01559 LINC01590 LINC02880 LIPT1 LLPH LMAN1 LMBR1 LMF2 LMO1 LMO3 LOC100126784 LOC100128398 LOC100128714 LOC100129534 LOC100130872 LOC100130950 LOC100132781 LOC100270746 LOC100270804 LOC100272217 LOC100287015 LOC100288846 LOC100289230
LOC100422737 LOC100505666 LOC100505715 LOC100506023 LOC100506844 LOC100507250 LOC100507373 LOC100507462 LOC100507557 LOC150776 LOC284080 LOC284798 LOC339529 LOC389705 LOC440461 LOC554206 LOC646626 LOC648987 LOC653486 LPAR2 LPGAT1 LRAT LRFN3 LRFN4 LRIF1
LRRC10B LRRC23 LRRC34 LRRC36 LRRC41 LRRC42 LRRC49 LRRFIP1 LRRIQ3 LRRK1 LRRK2 LRRTM2 LVRN LYRM2 LYRM9 MAB21L1 MAB21L3 MAB21L4 MACROH2A2 MAD2L1 MAIP1 MAK16 MAMDC4 MAMLD1 MAN2A2
MAP1LC3B2 MAP3K13 MAP6 MAP6D1 MAPKAPK5-AS1 MARCHF2 MARK1 MASP1 MASTL MATN3 MBTPS1 MCC MCEE MCF2L MCF2L2 MCM5 MCM8 MCPH1 MCTP1 MCUB MDM2 MDS2 MEAF6 MED19 MED7
MEF2B MEGF8 MEOX2 MESP2 METAP1D METTL1 METTL14 METTL26 METTL4 MEX3D MFSD8 MGARP MGAT2 MGAT5B MGP MGST1 MIER3 MIMS1 MINAR1 MINDY4 MIPEP MIR1181 MIR1248 MIR1292 MIR133A1
MIR152 MIR155HG MIR199A2 MIR22 MIR26A1 MIR301A MIR3064 MIR30D MIR3131 MIR3142 MIR3155A MIR31HG MIR320A MIR34C MIR365A MIR4254 MIR4257 MIR4276 MIR4469 MIR4488 MIR4519 MIR4521 MIR4633 MIR4642 MIR4646
MIR4680 MIR4726 MIR4738 MIR4757 MIR4777 MIR4783 MIR595 MIRLET7A1 MIS12 MIS18A MITF MKS1 MLF1 MMAA MMAB MMD MMP25 MN1 MND1 MOB4 MOGAT1 MOGAT3 MORN2 MPHOSPH10 MPPE1
MPV17 MPV17L2 MRE11 MRI1 MROH6 MRPL11 MRPL12 MRPL16 MRPL21 MRPL3 MRPL32 MRPL4 MRPL53 MRPL55 MRPL9 MRPS16 MRPS18C MRPS2 MRRF MRTO4 MSANTD2 MSH2 MSLN MSRA MST1
MST1L MTCH2 MTG2 MTHFD2L MTHFSD MTIF2 MTMR2 MTNR1A MTRF1L MTTP MUCL3 MVB12A MVK MYBL1 MYBPHL MYCBP MYDGF MYG1 MYLK-AS1 MYO1E MYO1F MZT2A N4BP2 NABP1 NACC1
NAE1 NAGK NAGPA NAT16 NCAPG2 NCBP2 NCCRP1 NCF2 NCK1 NCOA3 NCSTN NDC80 NDNF NDUFA6 NDUFAF2 NDUFAF4 NDUFAF5 NDUFS1 NDUFS3 NDUFS6 NDUFV1 NEDD1 NEDD8 NEDD8-MDP1 NEFH
NEFL NEK5 NEMP1 NEURL4 NEXN NFKBIB NFS1 NFU1 NHLRC3 NICOL1 NID1 NIF3L1 NIFK NIM1K NIT1 NIT2 NKAIN3 NKAPL NKX3-1 NLRP1 NMT2 NMU NMUR1 NOC3L NOC4L
NOL11 NOL3 NOL7 NOL8 NOP14 NOP2 NOP53 NOPCHAP1 NOXO1 NPAT NPHP1 NPHP3-AS1 NPM2 NPY NPY2R NR2F2 NR4A1 NR4A3 NRDE2 NSMAF NSMCE2 NT5C1A NT5C3B NT5DC2 NT5M
NTAN1 NTAQ1 NUCB2 NUDCD2 NUDT12 NUDT16L2P NUF2 NUFIP1 NUMB NUP107 NUP133 NUP214 NUP54 NUP93 NUSAP1 NVL NWD1 NXN NXT1 OAS1 OCIAD1 OFD1 OGDH OGFOD3 OIP5
OMA1 OMD OPHN1 OR7E91P ORC4 ORM2 OSBPL6 OSER1 OSGEPL1 OTOP2 OTUD1 OTULINL OXA1L OXCT1 P2RX1 P2RX6 P3H1 P4HA3 P4HTM PACRG PACRGL PACSIN3 PAGR1 PAICS PALB2
PALM3 PANX2 PAOX PAPLN PARP14 PARP3 PASK PBK PCDH20 PCDHAC1 PCDHGC5 PCED1A PCLAF PCNA-AS1 PCNX2 PCOTH PCSK1 PDCL3 PDE10A PDE3B PDE8B PDE9A PDGFB PDGFRB PDHB
PDLIM7 PDSS2 PDZD9 PECR PET100 PEX11G PEX7 PFDN2 PFKFB3 PFKFB4 PFKL PFKM PFN4 PGAM1 PGAM5 PGGHG PGM1 PGM2 PHC1 PHLDA1 PHLDB2 PHYH PI3 PIAS2 PIAS3
PIGB PIGW PIK3AP1 PIK3R3 PIMREG PINK1 PIP5K1A PITPNM1 PITX2 PKHD1L1 PKN3 PLA2G3 PLA2G4B PLA2G7 PLA2R1 PLAGL1 PLAT PLCB1 PLCL1 PLD3 PLEKHJ1 PLEKHO2 PLIN2 PLPP4 PLRG1
PLXDC1 PMS1 PNLIPRP1 PNN PNO1 POC1A PODNL1 PODXL PODXL2 POFUT4 POLA2 POLH POLL POLR1A POLR2B POLR2I POLR3D POLR3F POLR3K POLRMT POM121L2 POMT1 POP4 POU2F2 PPARGC1A
PPAT PPHLN1 PPIL3 PPM1E PPP1R1C PPP1R3E PPP1R3G PPP1R42 PPP1R7 PPP2R2C PPP2R3C PPP3CB PPP4R1L PQBP1 PRDM14 PRDX6 PRECSIT PRELID3A PREPL PRH1-PRR4 PRIM2 PRIMA1 PRKCSH PRKRIP1 PRKY
PRLHR PRMT3 PRMT5 PRNP PROSER1 PROSER3 PRPF31 PRPH PRPS1 PRPSAP1 PRR18 PRR19 PRR5 PRRT3 PRRT4 PRRX1 PRSS27 PRSS55 PRXL2A PSAT1 PSMA1 PSMA2 PSMB1 PSMD13 PSMD2
PSMG1 PSRC1 PSTK PTBP2 PTCD1 PTCD3 PTGDR PTGER3 PTGR2 PTH2R PTK2 PTK7 PTPDC1 PURG PUS1 PWP1 PXMP4 PXT1 PYGL QNG1 QPCT QPCTL RAB22A RAB2B RAB3C
RABEPK RABGEF1 RAC3 RAD17 RAD51AP1 RAET1E RAET1K RAET1L RAI14 RALBP1 RALYL RAMAC RANBP3L RANGAP1 RARRES1 RARS1 RASA2 RASL10B RAVER1 RBAK RBAK-RBAKDN RBBP5 RBFA RBL1 RBM19
RBM7 RBM8A RBMS3 RBPJL RCC1 RECQL5 REEP2 RETREG1 RETREG2 REX1BD RFC4 RFPL2 RGMA RGS2 RGS5 RHEBL1 RHOD RHPN1 RHPN1-AS1 RIBC2 RIC3 RILPL1 RIMS3 RIN1 RINL
RIPOR3 RITA1 RMI2 RNASEH1 RNF152 RNF170 RNF182 RNF183 RNMT RNU11 RNU4ATAC ROBO2 ROMO1 ROR2 RPA1 RPA2 RPAP2 RPGR RPL36 RPL36AL RPP40 RPS13 RPS27A RPS5 RPS6KA2
RPS6KA4 RPS6KB1 RRAGD RRP15 RRP1B RRP9 RSF1 RSL1D1 RSPH4A RTF2 RTN1 RTN4R RTTN RUNDC3A RUNDC3B RUSC1-AS1 RUSF1 RUVBL1 S1PR5 SACK1A SAMD4A SAMD9 SAMD9L SANBR SAP30BP
SARS1 SARS2 SASS6 SAYSD1 SBK1 SCAMP1 SCARA5 SCARF2 SCARNA4 SCGB1C1 SCGB2A1 SCLY SCN3B SCN9A SCO1 SCPEP1 SCRG1 SCRT2 SDE2 SEC16B SEC23B SEC31A SEH1L SELENOV SELL
SEMA4F SENP1 SEPTIN12 SEPTIN3 SERGEF SERPINA1 SERPINA3 SERPINB5 SERPINH1 SERTAD3 SETD6 SETD9 SETDB2 SF3A2 SFRP1 SFSWAP SFXN2 SGIP1 SGK1 SGK2 SGO2 SGTA SH2D5 SH3BGR SHCBP1
SHISA2 SHISA3 SHISA5 SHISA6 SHISA8 SIRT5 SIX2 SKA1 SKIC8 SKIDA1 SLBP SLC10A1 SLC10A7 SLC12A9 SLC15A2 SLC16A14 SLC16A6 SLC17A5 SLC22A17 SLC22A31 SLC22A4 SLC23A3 SLC24A3 SLC25A12 SLC25A15
SLC25A19 SLC25A27 SLC26A6 SLC2A4 SLC30A6 SLC30A9 SLC35B4 SLC35D3 SLC35D4 SLC35E4 SLC35F2 SLC35G2 SLC38A7 SLC38A8 SLC39A2 SLC39A3 SLC4A11 SLC5A11 SLC6A4 SLC6A5 SLC7A4 SLC7A5P2 SLC9A7 SLC9B1 SLC9D1
SLF1 SLFN12 SLFN13 SLFN5 SLITRK5 SLITRK6 SLMAP SMARCD3 SMARCE1 SMC1B SMC5 SMYD4 SMYD5 SNAPC4 SNF8 SNHG10 SNHG3 SNHG32 SNORA10 SNORA14B SNORA24 SNORA26 SNORA33 SNORA36C SNORA55
SNORA6 SNORA69 SNORA71D SNORA81 SNORD100 SNORD15B SNORD18C SNORD26 SNORD27 SNORD28 SNORD42A SNORD45B SNORD4B SNORD54 SNORD68 SNORD74 SNORD83B SNORD93 SNRNP25 SNRPD2 SNRPE SNTA1 SNU13 SNX15 SNX17
SNX2 SNX29 SNX6 SOD1 SON SOX2 SOX30 SOX5 SP140L SP5 SPACA9 SPAG17 SPAG5 SPAG5-AS1 SPATA6 SPATC1L SPC25 SPCS1 SPDYA SPECC1 SPG11 SPICE1 SPINK13 SPIRE1 SPMIP4
SPMIP8 SPON2 SPRED3 SREK1IP1 SRFBP1 SRSF10 SRSF12 SRSF9 SRXN1 SSB SSC5D SSRP1 SSTR2 SSU72 SSX2IP ST20-MTHFS ST3GAL3 ST3GAL6 ST6GALNAC2 ST6GALNAC3 ST7 STAG3 STAT4 STEAP4 STIP1
STK11IP STK31 STK32A STK32B STPG2 STRIP2 STUB1 STX2 STX8 STXBP5L SUB1 SULT1A2 SULT1E1 SUMO3 SUPT16H SUPT4H1 SUV39H1 SUV39H2 SV2C SVIP SYCP2 SYNGR4 SYVN1 TACO1 TACR1
TADA2A TAF13 TAF6L TAF9 TASOR2 TAX1BP1 TBC1D19 TBC1D32 TBCCD1 TBCEL TBCK TBL3 TCF24 TCF7L1 TCP1 TCTN1 TCTN2 TEAD2 TEAD4 TECPR1 TECPR2 TEDC2 TEF TEFM TEKT1
TESK2 TFAP2E TFIP11 TFPT TGIF2-RAB5IF TGM5 TGS1 THAP10 THBS2 THOC1 TIGD5 TIGD7 TIMM9 TINF2 TIPE2 TIPE3 TJP2 TLL2 TMC3 TMC7 TMCC2 TMED1 TMED4 TMEFF2 TMEM11
TMEM126B TMEM132E TMEM143 TMEM144 TMEM14C TMEM158 TMEM161A TMEM163 TMEM165 TMEM169 TMEM170B TMEM177 TMEM208 TMEM216 TMEM222 TMEM237 TMEM243 TMEM255B TMEM272 TMEM35B TMEM38B TMEM65 TMEM67 TMEM68 TMIE
TMPPE TMPRSS13 TMPRSS5 TMTC2 TMX4 TNC TNFAIP8L2-SCNM1 TNFRSF10B TNFSF12 TNFSF12-TNFSF13 TNFSF13B TNFSF18 TOMM20L TOMM40 TOMM40L TOP1MT TOP6BL TOPBP1 TOX4 TP53 TPD52L2 TPRKB TRAF3 TRAPPC2 TRAPPC2L
TRAPPC5 TREML2 TRIAP1 TRIM17 TRIM21 TRIM62 TRIM67 TRIP13 TRIP4 TRIR TRMT10A TRMT13 TRMT6 TROAP TRPC4 TRPV3 TRPV6 TSACC TSEN15 TSLIG3C TSR3 TSTD2 TTBK2 TTC17 TTC23L
TTC28 TTC39C TTC4 TTC7B TTC8 TTK TTL TTLL11 TTLL13 TTLL9 TUBA8 TUBB3 TUBD1 TUFM TULP3 TUSC2 TWIST1 TWNK TXNRD1 TYK2 TYW5 UBAC1 UBAP2 UBASH3B UBE2D4
UBL4A UBLCP1 UBR3 UBXN1 UBXN11 UCKL1-AS1 UCN3 UCP1 UGT1A3 UGT1A6 UIMC1 ULBP1 UNC50 UNK UPF3A UQCRH URGCP UROS USE1 USP18 USP32 USP36 USP37 USP4 VAMP4
VAV2 VAV3 VAX2 VCPKMT VEGFC VIPAS39 VKORC1 VPS11 VPS16 VPS35 VPS45 VSTM2L VWA1 VWA3A WASF3 WASHC3 WASHC5 WBP11 WDPCP WDR13 WDR27 WDR3 WDR35 WDR4 WDR54
WDR62 WDR73 WDR86 WDR89 WIF1 WIPI1 WNK2 WNT10B WNT6 WNT7A WNT9B WT1 WWC1 WWC2 XAB2 XDH XPO5 XRN2 XXYLT1 YAE1 YBX2 YEATS2 ZAR1 ZBED1 ZBED11
ZBED3 ZBED4 ZBTB14 ZBTB34 ZBTB37 ZBTB47 ZBTB8B ZC2HC1A ZC2HC1C ZCCHC9 ZCRB1 ZDHHC20 ZFP28 ZFP3 ZFP41 ZFP64 ZIK1 ZKSCAN2 ZKSCAN7 ZNF121 ZNF133 ZNF135 ZNF140 ZNF141 ZNF148
ZNF160 ZNF169 ZNF17 ZNF181 ZNF204P ZNF215 ZNF222 ZNF223 ZNF230 ZNF234 ZNF235 ZNF248 ZNF252P ZNF252P-AS1 ZNF260 ZNF274 ZNF277 ZNF284 ZNF300 ZNF32 ZNF324B ZNF326 ZNF331 ZNF334 ZNF337
ZNF343 ZNF354C ZNF358 ZNF37A ZNF37BP ZNF382 ZNF395 ZNF415 ZNF420 ZNF428 ZNF436 ZNF438 ZNF445 ZNF446 ZNF467 ZNF470 ZNF473CR ZNF480 ZNF490 ZNF491 ZNF500 ZNF503 ZNF503-AS2 ZNF510 ZNF525
ZNF528 ZNF529 ZNF543 ZNF544 ZNF551 ZNF559-ZNF177 ZNF561 ZNF568 ZNF571 ZNF572 ZNF573 ZNF574 ZNF576 ZNF577 ZNF580 ZNF583 ZNF584 ZNF594 ZNF600 ZNF606 ZNF611 ZNF613 ZNF616 ZNF622 ZNF626
ZNF628 ZNF629 ZNF639 ZNF653 ZNF660 ZNF668 ZNF670 ZNF670-ZNF695 ZNF674 ZNF7 ZNF70 ZNF700 ZNF701 ZNF707 ZNF71 ZNF746 ZNF747 ZNF75A ZNF763 ZNF765 ZNF778 ZNF780B ZNF782 ZNF791 ZNF793
ZNF808 ZNF815P ZNF829 ZNF83 ZNF833P ZNF844 ZNF862 ZNF92 ZNHIT2 ZNRF2 ZNRF3 ZP3 ZRANB2 ZSCAN16 ZSCAN20 ZSCAN25 ZSCAN31 ZSWIM1 ZWINT ZYG11A

Set: H3K4me1_Stomach Mucosa
